PMC3412587 F1
Homo sapiens, Enrichr library PFOCR Pathways 2023

Study: PMC3412587
Set type: genes read from a pathway figure of a published paper
Resource: https://pfocr.wikipathways.org/

Genes (9):
- ASXL1 (ASXL transcriptional regulator 1)
- CBL (Cbl proto-oncogene)
- GRB2 (growth factor receptor bound protein 2)
- HRAS (HRas proto-oncogene, GTPase)
- KRAS (KRas proto-oncogene, GTPase)
- NF1 (neurofibromin 1)
- NRAS (NRAS proto-oncogene, GTPase)
- PTPN11 (protein tyrosine phosphatase non-receptor type 11)
- SOS1 (SOS Ras/Rac guanine nucleotide exchange factor 1)
